Organism: Homo sapiens
Source: Alliance of Genome Resources disease annotations
Evidence codes: IAGP association of genotype and phenotype

Associated genes (1):
- CHEK2 (checkpoint kinase 2): implicated, IAGP PMID:11967536

Shown not to apply (2):
- VDR (vitamin D receptor): not implicated, IAGP PMID:22331715
- CHEK2 : not implicated, IAGP PMID:17661168

Disease: male breast cancer
A breast cancer that occurs in males.
Identifier: DOID:1614
Synonyms: malignant neoplasm of male breast
Parent terms: is a breast cancer; is a Male Breast Neoplasms
